Organism: Homo sapiens
Source: Gene Ontology annotations
Aspect: molecular function
Evidence codes: IBA biological aspect of ancestor; IDA direct assay; IEA electronic annotation; IPI physical interaction; ISS sequence or structural similarity; TAS traceable author statement

Genes annotated directly (11):
- CEMIP (cell migration inducing hyaluronidase 1): enables, IDA PMID:23509262
- CLTA: enables, IPI with CLTC PMID:4066749; IBA
- CLTB: enables, IBA
- DNAJC6 (DnaJ heat shock protein family (Hsp40) member C6): enables, ISS
- GPR107 (G protein-coupled receptor 107): enables, IBA; IEA
- LDLR (low density lipoprotein receptor): enables, TAS PMID:12121421; IEA
- LMBRD1 (LMBR1 domain containing 1): enables, ISS; IEA
- LRP1 (LDL receptor related protein 1): enables, IPI with CLTC (has input amyloid-beta polypeptide 40; part of cellular response to amyloid-beta; occurs in brain endothelium) PMID:26005850; IEA
- PICALM (phosphatidylinositol binding clathrin assembly protein): enables, IDA PMID:10436022; IBA
- SNAP91 (synaptosome associated protein 91): enables, IBA
- TOM1 (target of myb1 membrane trafficking protein): enables, IDA PMID:14563850; IDA PMID:15657082

GO term: clathrin heavy chain binding
Binding to a clathrin heavy chain.
Identifier: GO:0032050
Parent terms: is a clathrin binding
